Organism: Drosophila melanogaster
Source: Alliance of Genome Resources disease annotations
Evidence codes: IEA electronic annotation

Associated genes (1):
- MetRS (Methionyl-tRNA synthetase): implicated via orthology, IEA based on MARS1 (Hsa), MES1 (Sce)

Disease: Charcot-Marie-Tooth disease axonal type 2U
A Charcot-Marie-Tooth disease type 2 that has material basis in heterozygous mutation in the MARS gene on chromosome 12q13.
Identifier: DOID:0110173
Synonyms: autosomal dominant axonal Charcot-Marie-Tooth disease type 2U; autosomal dominant Charcot-Marie-Tooth disease type 2U; CHARCOT-MARIE-TOOTH NEUROPATHY, TYPE 2U; CMT2U
Parent terms: is a Charcot-Marie-Tooth disease type 2; is a autosomal dominant disease
